microRNA set: GO0015020 glucuronosyltransferase activity
Species: Homo sapiens
Database: miEAA, miRWalk GO mature

microRNAs (11):
hsa-miR-124-3p, hsa-miR-125b-5p, hsa-miR-126-5p, hsa-miR-142-3p, hsa-miR-16-5p, hsa-miR-181a-5p, hsa-miR-26b-5p, hsa-miR-320a-3p, hsa-miR-335-5p, hsa-miR-34a-5p, hsa-miR-375-3p
